Organism: Homo sapiens
Source: GTRD 20.06 (part 2 of 3)
Method: at least one ChIP-seq meta-cluster of the factor in the promoter, -1000 to +100 bp from the transcription start site

Bound genes, continued:
ENSG00000265342, ENSG00000265818, ENSG00000266050, ENSG00000266824, ENSG00000266904, ENSG00000266950, ENSG00000266969, ENSG00000267001, ENSG00000267002, ENSG00000267047, ENSG00000267059, ENSG00000267179, ENSG00000267188, ENSG00000267228, ENSG00000267261, ENSG00000267268, ENSG00000267282, ENSG00000267314, ENSG00000267322, ENSG00000267334, ENSG00000267340, ENSG00000267383, ENSG00000267416, ENSG00000267422, ENSG00000267446,
ENSG00000267475, ENSG00000267477, ENSG00000267532, ENSG00000267581, ENSG00000267740, ENSG00000267751, ENSG00000267858, ENSG00000268133, ENSG00000268163, ENSG00000268186, ENSG00000268230, ENSG00000268266, ENSG00000268400, ENSG00000268744, ENSG00000268750, ENSG00000268858, ENSG00000268870, ENSG00000268889, ENSG00000269026, ENSG00000269038, ENSG00000269054, ENSG00000269107, ENSG00000269303, ENSG00000269307, ENSG00000269388,
ENSG00000269403, ENSG00000269473, ENSG00000269476, ENSG00000269533, ENSG00000269590, ENSG00000269646, ENSG00000269859, ENSG00000269921, ENSG00000270069, ENSG00000270136, ENSG00000270316, ENSG00000270504, ENSG00000270607, ENSG00000270673, ENSG00000270775, ENSG00000271040, ENSG00000271853, ENSG00000271855, ENSG00000271888, ENSG00000271918, ENSG00000271991, ENSG00000272086, ENSG00000272146, ENSG00000272192, ENSG00000272195,
ENSG00000272269, ENSG00000272282, ENSG00000272459, ENSG00000272523, ENSG00000272524, ENSG00000272525, ENSG00000272556, ENSG00000272645, ENSG00000272663, ENSG00000272677, ENSG00000272693, ENSG00000272734, ENSG00000272741, ENSG00000272772, ENSG00000272853, ENSG00000272869, ENSG00000272896, ENSG00000272980, ENSG00000273004, ENSG00000273015, ENSG00000273106, ENSG00000273129, ENSG00000273184, ENSG00000273269, ENSG00000273341,
ENSG00000273345, ENSG00000273432, ENSG00000273571, ENSG00000273596, ENSG00000273674, ENSG00000274086, ENSG00000274259, ENSG00000274430, ENSG00000274760, ENSG00000274884, ENSG00000275069, ENSG00000275198, ENSG00000275294, ENSG00000275559, ENSG00000275674, ENSG00000275693, ENSG00000276089, ENSG00000276302, ENSG00000276528, ENSG00000276784, ENSG00000276991, ENSG00000277108, ENSG00000277427, ENSG00000277460, ENSG00000277511,
ENSG00000277599, ENSG00000277782, ENSG00000278013, ENSG00000278050, ENSG00000278077, ENSG00000278144, ENSG00000278952, ENSG00000279069, ENSG00000279086, ENSG00000279114, ENSG00000279140, ENSG00000279198, ENSG00000279257, ENSG00000279259, ENSG00000279283, ENSG00000279306, ENSG00000279329, ENSG00000279407, ENSG00000279430, ENSG00000279539, ENSG00000279602, ENSG00000279605, ENSG00000279613, ENSG00000279641, ENSG00000279691,
ENSG00000279742, ENSG00000279753, ENSG00000279806, ENSG00000279865, ENSG00000279879, ENSG00000279901, ENSG00000280129, ENSG00000280161, ENSG00000280187, ENSG00000280247, ENSG00000280302, ENSG00000280417, ENSG00000280440, ENSG00000280671, ENSG00000280778, ENSG00000280893, ENSG00000280987, ENSG00000281010, ENSG00000281311, ENSG00000281501, ENSG00000282278, ENSG00000282381, ENSG00000282527, ENSG00000282682, ENSG00000282827,
ENSG00000282836, ENSG00000282988, ENSG00000283108, ENSG00000283156, ENSG00000283189, ENSG00000283201, ENSG00000283515, ENSG00000283549, ENSG00000283563, ENSG00000283590, ENSG00000283635, ENTPD1-AS1, ENTPD3-AS1, ENTPD4, ENTPD7, ENTREP3, ENY2, EOLA1, EOLA1-DT, EOLA2, EOLA2-DT, EP300, EP300-AS1, EP400P1, EPB41,
EPB41L2, EPB41L5, EPC1, EPC1-AS1, EPC2, EPCIP-AS1, EPHX1, EPM2A, EPM2A-DT, EPM2AIP1, EPOR, EPRS1, EPS8, ERAL1, ERAP1, ERBB2, ERC1, ERCC1, ERCC2, ERCC5, ERCC6L, ERCC6L2, ERCC6L2-AS1, ERFE, ERG28,
ERGIC1, ERGIC2, ERH, ERI1, ERI2, ERI3, ERICH6, ERICH6-AS1, ERLEC1, ERLIN1, ERMAP, ERMP1, ERN1, ERP29, ERP44, ERRFI1, ERV3-1, ERVK3-1, ESCO2, ESD, ESPL1, ESR2, ESS2, ESYT1, ESYT2,
ETAA1, ETF1, ETFA, ETFB, ETFDH, ETFRF1, ETNK1, ETNK1-DT, ETS2, ETV1, ETV4, ETV6, EVC, EVI5L, EWSR1, EXD1, EXD2, EXD3, EXO1, EXO5, EXOC1, EXOC4, EXOC5, EXOC7, EXOC8,
EXOG, EXOSC1, EXOSC10, EXOSC2, EXOSC3, EXOSC4, EXOSC5, EXOSC6, EXOSC8, EXOSC9, EXPH5, EXT1, EXTL2, EZH1, EZH2, FAAP100, FAAP20, FAAP24, FADS1, FADS2, FAF1, FAF2, FAHD1, FAHD2A, FAIM,
FAIM2, FAM110A, FAM111A, FAM111A-DT, FAM111B, FAM117A, FAM117B, FAM133B, FAM135A, FAM13B, FAM156A, FAM161A, FAM168A, FAM171A1, FAM174B, FAM185A, FAM187A, FAM193B, FAM216A, FAM217B, FAM218A, FAM21EP, FAM222A, FAM222B, FAM227A,
FAM227B, FAM228B, FAM229B, FAM234A, FAM24B, FAM32A, FAM3C, FAM76A, FAM76B, FAM81A, FAM86EP, FAM86FP, FAM86HP, FAN1, FANCA, FANCB, FANCD2, FANCE, FANCG, FANCI, FANCL, FANCM, FAP, FAR1, FARS2,
FARSA, FASTKD2, FASTKD4, FAU, FBF1, FBH1, FBLN1, FBXL12, FBXL17, FBXL18, FBXL19, FBXL19-AS1, FBXL20, FBXL3, FBXL5, FBXL8, FBXL9P, FBXO15, FBXO22, FBXO24, FBXO30, FBXO33, FBXO36, FBXO38, FBXO4,
FBXO41, FBXO42, FBXO43, FBXO45, FBXO46, FBXO48, FBXO5, FBXO8, FBXO9, FBXW11, FBXW2, FBXW7, FCGRT, FCHSD2, FDFT1, FDPS, FDXACB1, FDXR, FEM1A, FEM1B, FEN1, FER, FERMT3, FERRY3, FGD5-AS1,
FGD6, FGF14-AS2, FGF14-IT1, FGFR1OP2, FHIP1B, FHIT, FHL1P1, FHOD1, FICD, FIG4, FIGN, FIGNL1, FIP1L1, FIRRM, FIS1, FITM2, FIZ1, FKBP10, FKBP14, FKBP15, FKBP2, FKBP3, FKBP5, FKBP9, FKBPL,
FLAD1, FLCN, FLJ33534, FLNC-AS1, FLVCR1, FLVCR1-DT, FLYWCH2, FMC1, FMC1-LUC7L2, FMR1, FMR1-AS1, FN1, FN3KRP, FNBP4, FNDC3A, FNDC3B, FNTA, FNTB, FO704657.1, FOS, FOSB, FOXC2, FOXJ1, FOXJ3, FOXL1,
FOXM1, FOXN2, FOXN4, FOXO4, FOXRED1, FPGT, FPGT-TNNI3K, FRA10AC1, FRAT1, FRG1, FRG1-DT, FRG1BP, FRG1CP, FRG1HP, FRMD6, FRMD6-AS1, FRYL, FRZB, FSAF1, FTL, FTO, FTSJ1, FTSJ3, FUBP1, FUBP3,
FUCA2, FUS, FUT4, FUT8, FUZ, FXR1, FXYD5, FYCO1, FYRD1, FZD2, FZD5, FZD6, FZR1, G2E3, G3BP2, G6PC3, GABARAP, GABARAPL1, GABPA, GABPB1, GABPB2, GADD45A, GAK, GALC, GALE,
GALK2, GALNT2, GALT, GANAB, GANC, GAPDH, GAR1, GAR1-DT, GARS1, GART, GAS2, GAS2L1, GAS2L3, GAS5, GAS7, GATA2, GATAD2A, GATAD2B, GATB, GATC, GBA1, GBA1LP, GBF1, GBGT1, GCA,
GCC2, GCDH, GCGR, GCN1, GDAP2, GDF15, GDF5, GDF9, GDI2, GEMIN5, GEMIN6, GEMIN7, GEN1, GET3, GET4, GFI1B, GFOD2, GGA1, GGCT, GGCX, GGH, GGNBP2, GHDC, GID8, GIGYF2,
GIHCG, GIN1, GINS1, GINS2, GINS3, GINS4, GIPC2, GLA, GLB1L, GLCE, GLE1, GLG1, GLMP, GLO1, GLOD4, GLRX5, GLTC1, GLUD1, GLYATL1, GLYCTK, GLYR1, GMCL1, GMDS, GMEB1, GMNN,
GMPPA, GMPPB, GMPR2, GNA13, GNAI1, GNAI3, GNAL, GNAS-AS1, GNAT2, GNAZ, GNB2, GNB5, GNE, GNL1, GNL3, GNPAT, GNPDA2, GNPNAT1, GNPTG, GNRHR2, GNS, GOLGA2, GOLGA4, GOLGA7, GOLGB1,
GOLIM4, GOLPH3, GOLPH3L, GOLT1B, GON4L, GON7, GOPC, GORAB, GORAB-AS1, GORASP1, GORASP2, GOSR1, GOSR2, GOT1, GOT1-DT, GPAA1, GPALPP1, GPAM, GPANK1, GPATCH1, GPATCH11, GPATCH2, GPATCH3, GPATCH4, GPBP1,
GPBP1L1, GPC1, GPC2, GPCPD1, GPD2, GPHN, GPHRA, GPI, GPN1, GPN3, GPR108, GPR137, GPR137C, GPR162, GPR180, GPR19, GPR3, GPR85, GPR89P, GPRASP3, GPRC5A, GPRC5B, GPRC5D-AS1, GPSM2, GPSM3,
GPT2, GPX4, GRAMD1A, GRB2, GRB7, GREM1, GRID2, GRK4, GRN, GRPEL2, GRWD1, GS1-24F4.2, GSAP, GSK3A, GSS, GSTA4, GSTCD, GSTM4, GSTO1, GSTO2, GSTZ1, GTF2A1, GTF2A2, GTF2B, GTF2E1,
GTF2F1, GTF2F2, GTF2H1, GTF2H3, GTF2IP12, GTF2IRD1P1, GTF2IRD2B, GTF3A, GTF3C1, GTF3C2, GTF3C2-AS2, GTF3C3, GTF3C4, GTF3C5, GTF3C6, GTPBP1, GTPBP2, GTPBP3, GTPBP8, GTSE1-DT, GUCD1, GUCY1B1, GUF1, GUK1, GUSB,
GUSBP1, GVQW3, GYS1, H1-10, H1-9P, H2AC10P, H2AC11, H2AC12, H2AC13, H2AC14, H2AC15, H2AC16, H2AC17, H2AC20, H2AC25, H2AC6, H2AC7, H2AC8, H2AX, H2AZ1, H2AZ2, H2AZ2-DT, H2BC10, H2BC11, H2BC12,
H2BC13, H2BC14, H2BC15, H2BC16P, H2BC17, H2BC21, H2BC26, H2BC27P, H2BC3, H2BC4, H2BC6, H2BC7, H2BC8, H2BC9, H3-3B, H3C10, H3C11, H3C12, H3C4, H3C6, H3C7, H4C1, H4C11, H4C13, H4C2,
H4C3, H4C4, H4C5, H4C8, HACD2, HACL1, HADH, HADHB, HAGH, HAPLN3, HARBI1, HASPIN, HAT1, HAUS1, HAUS2, HAUS3, HAUS4, HAUS5, HAUS5-DT, HAUS7, HAUS8, HAX1, HBP1, HBS1L, HCFC1,
HCFC1R1, HCG20, HCG25, HCG27, HCN3, HDAC11, HDAC11-AS1, HDAC4, HDAC4-AS1, HDAC5, HDAC6, HDGF, HDGFL2, HDLBP, HEATR1, HEATR3, HEATR5B, HEATR6, HECTD1, HECTD2, HEIH, HELLS, HELQ, HEMK1, HERC1,
HERPUD1, HERPUD2, HERPUD2-AS1, HES4, HEXA, HEXA-AS1, HEXB, HEXIM1, HEXIM2, HGS, HIBADH, HIBCH, HIGD2A, HIGD2B, HIKESHI, HILPDA, HILPDA-AS1, HINFP, HINT2, HINT3, HIPK1, HIPK1-AS1, HIPK3, HIRA, HIRIP3,
HIST1H3B, HIST1H3C, HIVEP1, HJURP, HK2, HK2-DT, HLA-DMA, HLTF, HM13-AS1, HMBOX1, HMBS, HMCES, HMG20A, HMGA2, HMGB1, HMGB2, HMGB3, HMGB3P22, HMGCL, HMGCR, HMGCS1, HMGN1, HMGN2, HMGN3, HMGN3-AS1,
HMGXB4, HMMR, HMOX2, HNRNPA0, HNRNPA1, HNRNPA2B1, HNRNPA3, HNRNPAB, HNRNPC, HNRNPD, HNRNPDL, HNRNPF, HNRNPH1, HNRNPH2, HNRNPH3, HNRNPK, HNRNPL, HNRNPLL, HNRNPR, HNRNPU, HNRNPUL1, HNRNPUL2, HNRNPUL2-BSCL2, HOMER2, HOMEZ,
HOOK2, HOTAIRM1, HOXA1, HOXA2, HOXB-AS1, HOXB-AS3, HOXB2, HOXB5, HP1BP3, HPS4, HPS5, HRAS, HROB, HS1BP3, HS2ST1, hsa-mir-423, HSCB, HSD11B1L, HSD17B12, HSD17B6, HSDL2, HSF2, HSP90AA1, HSP90AB1, HSP90B1,
HSPA13, HSPA14, HSPA1A, HSPA1B, HSPA1L, HSPA2, HSPA2-AS1, HSPA4, HSPA5, HSPA5-DT, HSPA6, HSPA8, HSPA9, HSPB1, HSPB6, HSPB8, HSPB9, HSPBAP1, HSPBP1, HSPD1, HSPE1, HSPE1-MOB4, HSPH1, HTD2, HTRA2,
HTT, HTT-AS, HUNK, HUS1, HYAL3, HYCC1, HYLS1, IARS1, IBA57, IBA57-DT, IBTK, ICA1L, ICAM4-AS1, ICAM5, ICE2, ICMT, ICMT-DT, ID2, ID2-AS1, ID3, IDH3A, IDH3B, IDI1, IER2, IER3IP1,
IER5, IER5L, IFFO1, IFI27L1, IFI6, IFIH1, IFNAR1, IFRD1, IFRD2, IFT122, IFT140, IFT172, IFT20, IFT25, IFT27, IFT46, IFT57, IFT70B, IFT74, IFT80, IFT88, IGBP1, IGF2BP1, IGF2BP3, IGFLR1,
IKBIP, IKZF4, IKZF5, IL13RA1, IL1R1, IL1RAP, IL23A, IL4I1, IL5RA, ILF2, ILF3, ILF3-DT, ILK, IMMT, IMP3, IMP4, IMPA2, IMPACT, IMPDH2, IMPG1, INAFM1, INCENP, ING1, ING2, ING2-DT,
ING3, ING4, ING5, INHBE, INIP, INKA2, INO80B, INO80B-WBP1, INO80E, INPP5B, INPP5F, INTS1, INTS11, INTS12, INTS13, INTS14, INTS15, INTS2, INTS3, INTS4, INTS6, INTS6-AS1, INTS7, INTS9, INTU,
INVS, IP6K2, IPMK, IPO11, IPO4, IPO5, IPO7, IPO8, IPO9, IPO9-AS1, IPPK, IQCB1, IQCC, IQCH, IQCH-AS1, IQCK, IQGAP3, IRAG1-AS1, IREB2, IRF1, IRF2, IRF2-DT, IRF2BP1, IRF3, IRF7,
IRGQ, ISCA1, ISCA2, ISCU, ISG15, ISG20L2, ISLR2, ISOC2, IST1, ISY1, ISY1-RAB43, ITFG2-AS1, ITGA4, ITGA7, ITGAE, ITGB1, ITGB1-DT, ITGB1BP1, ITGB3BP, ITGB8, ITK, ITM2C, ITPKA, ITPKC, ITPRID2,
ITPRIP, ITSN1, IVD, IWS1, JARID2, JKAMP, JMJD1C, JMJD6, JMJD8, JOSD2, JPT1, JPT2, JPX, JUNB, JUND, KANSL1, KANSL1L, KANSL2, KANSL3, KANTR, KAT14, KAT2A, KAT5, KAT7, KAT8,
KATNAL1, KATNAL2, KATNB1, KAZALD1, KBTBD2, KBTBD3, KBTBD4, KBTBD6, KBTBD6-DT, KBTBD7, KBTBD8, KCNAB2, KCNH4, KCNIP2-AS1, KCNMB4, KCTD10, KCTD13, KCTD14, KCTD16, KCTD21, KCTD21-AS1, KCTD3, KCTD5, KCTD6, KCTD7,
KCTD9, KDELR1, KDM1A, KDM3A, KDM4A, KDM4C, KDM5A, KDM5B, KDM5C, KDM6A, KDM8, KHDC1, KHDC1-AS1, KHDC4, KHDRBS1, KHK, KHNYN, KHSRP, KIAA0319L, KIAA0586, KIAA0753, KIAA0825, KIAA1143, KIAA1191, KIAA1586,
KIDINS220, KIF11, KIF14, KIF15, KIF18A, KIF18B, KIF1B, KIF20A, KIF20B, KIF22, KIF23, KIF23-AS1, KIF2A, KIF2C, KIF4A, KIF9, KIFBP, KIFC1, KIRREL3, KIZ, KLC1, KLC2, KLF2, KLF4, KLF7,
KLHDC3, KLHDC4, KLHL12, KLHL17, KLHL18, KLHL21, KLHL24, KLHL25, KLHL27, KLHL28, KLHL29, KLHL36, KLHL7, KLHL8, KLHL9, KLRG1, KMT2A, KMT2E, KMT5A, KMT5B, KMT5C, KNL1, KNOP1, KNTC1, KPNA2,
KPNA3, KPNA4, KPNA5, KPNB1, KPNB1-DT, KRABD4, KRABD5, KRCC1, KRIT1, KRR1, KRT7, KRT80, KRTAP2-4, KRTAP4-6, KTI12, KXD1, KYAT1, L2HGDH, L3HYPDH, L3MBTL2, LACC1, LACTB2, LACTB2-AS1, LAD1, LAMA2,
LAMB2, LAMP1, LAMTOR1, LAMTOR4, LANCL1, LANCL2, LAP3, LAPTM4A, LARP1, LARP7, LARS1, LAS1L, LASP1, LBH, LBHD1, LBR, LCA5, LCLAT1, LCMT1, LCMT1-AS1, LCMT2, LCORL, LDAH, LDHA, LDHB,
LDLR, LDOC1, LEKR1, LEMD2, LEMD3, LENG1, LENG8, LENG8-AS1, LEO1, LETM1, LETM2, LETMD1, LFNG, LGALS1, LGALS3BP, LIAS, LIAT1, LIG1, LIG3, LIN52, LIN54, LIN7A, LIN7C, LIN9, LINC00240,
LINC00339, LINC00467, LINC00471, LINC00506, LINC00605, LINC00629, LINC00632, LINC00662, LINC00667, LINC00881, LINC00910, LINC00921, LINC00968, LINC01011, LINC01089, LINC01126, LINC01132, LINC01134, LINC01224, LINC01278, LINC01409, LINC01465, LINC01535, LINC01547, LINC01562,
LINC01572, LINC01623, LINC01629, LINC01635, LINC01703, LINC01775, LINC01778, LINC01844, LINC01852, LINC01970, LINC02043, LINC02226, LINC02265, LINC02288, LINC02321, LINC02453, LINC02482, LINC02550, LINC02749, LINC02777, LINC02872, LINC02901, LINC02987, LINC03008, LINC03014,
LINC03015, LINC03100, LIPE, LIPT2-AS1, LIX1L, LIX1L-AS1, LL0XNC01-250H12.3, LLGL1, LLPH, LLPH-DT, LMAN1, LMAN2, LMAN2L, LMBR1, LMBR1L, LMBRD2, LMCD1, LMF2, LMLN, LMNA, LMNB1, LMNB1-DT, LMTK2, LNCOC1, LNP1,
LNPEP, LNPK, LOC100128093, LOC100130612, LOC100288637, LOC100289230, LOC100419318, LOC100422399, LOC100505942, LOC100507053, LOC100507250, LOC100996660, LOC101927259, LOC101927572, LOC101927588, LOC101927687, LOC101928053, LOC101928188, LOC101929408, LOC101929494, LOC101929566, LOC102723708, LOC105274304, LOC105369147, LOC105369728,
LOC105370047, LOC105370103, LOC105370532, LOC105371062, LOC105371083, LOC105371430, LOC105372165, LOC105372253, LOC105372480, LOC105377134, LOC107984643, LOC107985532, LOC122526780, LOC124900193, LOC124900275, LOC124900372, LOC124901355, LOC124901405, LOC124901582, LOC124902453, LOC124902629, LOC124902769, LOC124903667, LOC124903931, LOC124904154,
LOC124904795, LOC124904917, LOC124905134, LOC124907725, LOC127814295, LOC403312, LOC730098, LONP1, LONP2, LOXL3, LPCAT3, LPIN2, LPXN, LRCH4, LRIF1, LRIG1, LRIG3, LRIG3-DT, LRP2BP, LRP4-AS1, LRP6, LRPAP1, LRPPRC, LRR1, LRRC14,
LRRC15, LRRC23, LRRC28, LRRC34, LRRC40, LRRC41, LRRC42, LRRC45, LRRC46, LRRC49, LRRC51, LRRC56, LRRC57, LRRC74B, LRRC75B, LRRC8A, LRRC8C-DT, LRRCC1, LRRIQ3, LRSAM1, LSG1, LSM1, LSM11, LSM14A, LSM14B,
LSM4, LSM5, LSM8, LTAP1, LTBP1, LTBP4, LTN1, LTO1, LTV1, LUC7L2, LUC7L3, LXN, LY6G5C, LY6S-AS1, LYAR, LYPLA2, LYPLAL1, LYPLAL1-DT, LYRM1, LYRM2, LYRM4, LYRM7, LYSMD1, LZIC, LZTR1,
M6PR, MACIR, MACO1, MACROH2A1, MAD1L1, MAD2L1, MAD2L1BP, MAD2L2, MADCAM1, MAEA, MAF1, MAFF, MAFG, MAGEH1, MAGI1, MAGI2, MAGI2-AS3, MAGI3, MAGOH, MAGOH-DT, MAGOHB, MAGT1, MAIP1, MAK16, MALAT1,
MALSU1, MALT1, MAML1, MAN1B1, MAN1B1-DT, MANBA, MANBAL, MANF, MAP1A, MAP1LC3A, MAP2K1, MAP2K2, MAP2K7, MAP3K10, MAP3K11, MAP3K12, MAP3K14, MAP3K2, MAP3K2-DT, MAP3K20, MAP3K3, MAP3K6, MAP3K7, MAP3K7CL, MAP4K1,
MAP4K4, MAPDA, MAPK1, MAPK14, MAPK6, MAPK6-DT, MAPK7, MAPK8IP3, MAPKAP1, MAPKAPK5, MAPKAPK5-AS1, MAPKBP1, MAPRE2, MARCHF3, MARCHF7, MARCHF8, MARCKS, MARF1, MARK4, MARS1, MARS2, MAST2, MASTL, MAT2A, MATCAP1,
MATCAP2, MATN1-AS1, MATN3, MATR3, MAX, MAZ, MB, MBD4, MBD5, MBD6, MBIP, MBNL2, MBOAT7, MBP, MBTPS2, MCAT, MCCC1, MCCC2, MCEE, MCF2L2P1, MCL1, MCM10, MCM2, MCM3, MCM4,
MCM5, MCM6, MCM7, MCM8, MCM9, MCMBP, MCOLN1, MCRIP2, MCRS1, MCTP1, MCU, MDC1, MDH1, MDH1B, MDH2, MDM2, MDM4, MDN1, MEA1, MEAK7, MECP2, MED1, MED10, MED13, MED17,
MED18, MED19, MED20, MED21, MED22, MED24, MED25, MED26, MED27, MED28, MED28-DT, MED29, MED30, MED31, MED9, MEF2A, MEG3, MEGF8, MEGF9, MEI1, MEIOC, MEIS2, MELK, MEN1, MEPCE,
METAP1, METAP2, METRNL, METTL1, METTL13, METTL15, METTL16, METTL17, METTL18, METTL21A, METTL22, METTL23, METTL25, METTL25B, METTL26, METTL2A, METTL2B, METTL3, METTL4, METTL5, METTL6, METTL9, MEX3A, MEX3B, MEX3C,
MEX3D, MFAP1, MFF, MFF-DT, MFN2, MFSD1, MFSD11, MFSD8, MGAT1, MGAT2, MGME1, MGRN1, MGST1, MGST3, MIA2, MIA2-AS1, MIA3, MIATNB, MICALL1, MICOS10, MICOS10-DT, MICOS13, MICU1, MID1, MIEF1,
MIEF2, MIER1, MIF, MIF4GD, MIGA1, MIGA2, MIIP, MIMS1, MINCR, MINDY2, MINDY2-DT, MINDY3, MIPEP, MIPEPP3, MIPOL1, MIR100HG, MIR1289-1, MIR130AHG, MIR152, MIR191, MIR199A1, MIR199A2, MIR199B, MIR2113HG, MIR22HG,
MIR301B, MIR3124, MIR3143, MIR3154, MIR3181, MIR3188, MIR320A, MIR3613, MIR3651, MIR3678, MIR3681HG, MIR378D2HG, MIR3912, MIR3913-1, MIR3939, MIR4258, MIR4453HG, MIR4458HG, MIR4466, MIR4470, MIR4482, MIR4492, MIR449C, MIR4519, MIR4536-1,
MIR4638, MIR4645, MIR4727, MIR4734, MIR4754, MIR4757, MIR4999, MIR5588, MIR5696, MIR6781, MIR6790, MIR6853, MIR6892, MIR760, MIR762HG, MIR9-3HG, MIR924HG, MIR933, MIRLET7I, MIRLET7IHG, MIS12, MIS18A, MIS18BP1, MITD1, MIX23,
MKI67, MKLN1, MKLN1-AS, MKRN1, MLEC, MLF1, MLF1-DT, MLH1, MLLT6, MLST8, MMAB, MMACHC, MMADHC, MMP1, MMP16, MMP2, MMP24OS, MMS22L, MMUT, MND1, MNS1, MNT, MOCS3, MOK, MON1A,
MORC2, MORC3, MORF4L1, MORF4L2, MORN1, MORN2, MORN3, MORN4, MOSPD2, MPC1, MPC2, MPDU1, MPDU1-AS1, MPG, MPHOSPH10, MPHOSPH6, MPHOSPH8, MPHOSPH9, MPI, MPLKIP, MPND, MPP2, MPV17, MPV17L2, MRAS,
MRE11, MRFAP1, MRFAP1L2, MRI1, MRM1, MRM2, MRM3, MRNIP, MRNIP-DT, MROH8, MRPL1, MRPL10, MRPL12, MRPL13, MRPL14, MRPL17, MRPL18, MRPL19, MRPL22, MRPL24, MRPL27, MRPL28, MRPL3, MRPL30, MRPL34,
MRPL35, MRPL37, MRPL39, MRPL4, MRPL42, MRPL46, MRPL47, MRPL48, MRPL49, MRPL51, MRPL52, MRPL53, MRPL54, MRPL55, MRPL57, MRPL58, MRPS10, MRPS11, MRPS12, MRPS14, MRPS15, MRPS16, MRPS18B, MRPS18C, MRPS21,
MRPS23, MRPS24, MRPS25, MRPS27, MRPS28, MRPS30, MRPS30-DT, MRPS31, MRPS33, MRRF, MRTFA, MRTO4, MSANTD3, MSH2, MSH3, MSH5, MSH5-SAPCD1, MSH6, MSL1, MSL2, MSL3, MSMO1, MSRB1, MST1, MT-ATP6,
MT-ATP8, MT-CO3, MT-ND3, MT-ND5, MT-RNR1, MT-TA, MT-TC, MT-TD, MT-TF, MT-TG, MT-TH, MT-TK, MT-TL2, MT-TN, MT-TP, MT-TS1, MT-TS2, MT-TY, MT2A, MTA2, MTA3, MTAP, MTBP, MTCH2, MTCL2,
MTCL3, MTCO3P12, MTF2, MTFR1, MTFR2, MTHFD1, MTHFD1L, MTHFD2, MTHFD2L, MTHFR, MTMR2, MTMR4, MTMR9, MTMR9LP, MTO1, MTOR, MTPN, MTR, MTRES1, MTREX, MTRF1L, MTRFR, MTX1, MUC12, MUL1,
MVB12A, MVK, MXD1, MXD3, MXD4, MXRA7, MXRA8, MYADM, MYBBP1A, MYBL1, MYBL2, MYC, MYEF2, MYG1, MYH10, MYH9, MYH9-DT, MYL11, MYL6, MYL6B, MYL6B-AS1, MYLK, MYNN, MYO19, MYO1E,
MYO9A, MYO9B, MZF1, MZT1, MZT2A, MZT2B, N4BP1, N4BP2, NAA15, NAA16, NAA20, NAA25, NAA80, NAB1, NAB2, NABP1, NABP2, NACA, NADK2, NADSYN1, NAGA, NAGK, NAGPA, NAIF1, NAMPT,
NAMPT-AS1, NANP, NANS, NAP1L1, NAP1L4, NAPA, NAPEPLD, NAPRT, NARF, NARF-AS2, NARS2, NASP, NAT10, NAV2, NAXD, NBN, NBPF1, NBPF25P, NBPF3, NBR1, NBR2, NCAPD2, NCAPD3, NCAPG, NCAPG2,
NCAPH, NCAPH2, NCBP1, NCBP2, NCBP2AS2, NCDN, NCEH1, NCK1, NCK1-DT, NCKAP1, NCKAP5L, NCOA2, NCOA5, NCOA7, NCOR2, NCSTN, NDC1, NDC80, NDE1, NDEL1, NDFIP1, NDOR1, NDRG1, NDRG2, NDRG3,
NDRG4, NDUFA10, NDUFA11, NDUFA13, NDUFA3, NDUFA6, NDUFA6-DT, NDUFA7, NDUFAF1, NDUFAF3, NDUFAF4, NDUFAF7, NDUFAF8, NDUFB1, NDUFB2, NDUFB5, NDUFB6, NDUFB9, NDUFC1, NDUFC2, NDUFC2-KCTD14, NDUFS1, NDUFS2, NDUFS3, NDUFS5,
NDUFS7, NDUFS8, NDUFV1, NDUFV1-DT, NDUFV3, NEAT1, NECAP1, NECAP2, NECTIN1, NECTIN2, NEDD1, NEDD8, NEDD8-MDP1, NEIL3, NEK1, NEK11, NEK2, NEK2-DT, NEK4, NEK9, NELFA, NELFE, NEMF, NEMP1, NES,
NET1, NEU1, NEURL1B, NEURL2, NEURL4, NEXN, NF2, NFATC2, NFATC2IP, NFATC3, NFATC4, NFE2L1, NFE2L1-DT, NFE2L2, NFIB, NFIC, NFKB2, NFKBIB, NFKBID, NFKBIE, NFKBIL1, NFKBIZ, NFU1, NFX1, NFXL1,
NFYA, NFYB, NFYC, NGDN, NGRN, NHERF2, NHLRC2, NHLRC3, NHP2, NIBAN1, NICN1, NID2, NIF3L1, NIPBL, NIT1, NKIRAS1, NKTR, NLGN1, NLGN2, NLRP14, NMD3, NME1, NME1-NME2, NME2, NME6,
NME9, NMNAT1, NMRAL1, NMT1, NMT2, NOA1, NOC3L, NOC4L, NOD1, NOL10, NOL11, NOL6, NOL7, NOL8, NOL9, NOLC1, NOM1, NONO, NOP14, NOP16, NOP58, NOP9, NOSIP, NOXA1, NPAT,
NPC1, NPC2, NPHP1, NPHP4, NPM1, NPR2, NPR3, NPTN, NQO1, NQO1-DT, NQO2, NR1D2, NR1H2, NR1H3, NR2C2, NR2C2AP, NR3C1, NR4A1, NR4A2, NR4A3, NRAV, NRDC, NRG1, NRGN, NRL,
NRM, NSD2, NSD3, NSL1, NSMCE2, NSMCE4A, NSRP1, NSUN2, NSUN3, NSUN4, NSUN5, NSUN6, NT5C3A, NT5DC3, NTAN1, NTAQ1, NUBP1, NUBP2, NUBPL, NUCB1, NUCB2, NUCKS1, NUCLEOLIN, NUDC, NUDCD1,
NUDCD2, NUDT1, NUDT15, NUDT16, NUDT16-DT, NUDT19, NUDT2, NUDT21, NUDT22, NUDT5, NUDT6, NUF2, NUFIP1, NUFIP2, NUMA1, NUP107, NUP133, NUP153, NUP155, NUP160, NUP205, NUP214, NUP35, NUP37, NUP42,
NUP43, NUP50, NUP50-DT, NUP54, NUP58, NUP62, NUP85, NUP88, NUP93, NUP93-DT, NUP98, NUPR1, NUS1, NUSAP1, NUTF2, NVL, NXF1, NXN, NXT1, NXT2, NYAP1, OAF, OARD1, OAS3, OAT,
OBI1, OCEL1, OCIAD1, ODAD1, ODAD3, ODAD4, ODC1, ODF2, ODF2L, ODR4, OGA, OGFOD1, OGFOD2, OGG1, OGT, OIP5, OIP5-AS1, OLFML2B, OLFML3, OPA1, OPA3, ORC1, ORC2, ORC3, ORC4,
ORC5, ORC6, ORMDL1, ORMDL2, OS9, OSBPL10, OSBPL11, OSBPL1A, OSBPL8, OSCAR, OSCP1, OSGEP, OSGEPL1, OSGEPL1-AS1, OSTC, OSTM1, OTUB1, OTUD6B, OTUD6B-AS1, OTULIN, OTULIN-DT, OXA1L, OXA1L-DT, OXCT1, OXLD1,
OXNAD1, OXSR1, P2RX6, P3H3, P3H4, P4HA1, P4HB, PA2G4, PAAF1, PABIR1, PABIR2, PABIR3, PABPC1, PABPN1, PACRGL, PAF1, PAFAH1B2, PAFAH1B3, PAFAH2, PAGR1, PAICS, PAIP2, PAK1, PAK1IP1, PAK4,
PALB2, PALM, PAN2, PAN3, PANK1, PANK1-AS1, PANK2, PANK4, PANX1, PAPOLA, PAPOLG, PAPSS1, PAQR4, PARD6A, PARD6B, PARG, PARGP1, PARK7, PARN, PARP10, PARP2, PARP3, PARP9, PARPBP, PARS2,
PASK, PATL1, PATL1-DT, PATL2, PAXBP1, PBK, PBRM1, PBX3, PC, PCBP1, PCBP1-AS1, PCBP2, PCCB, PCF11, PCGF1, PCGF6, PCID2, PCLAF, PCMT1, PCMTD1, PCNA, PCNP, PCNT, PCNX4, PCNX4-DT,
PCOLCE, PCSK4, PDAP1, PDCD10, PDCD4, PDCD6, PDCD6IP, PDCD6IPP2, PDCD7, PDCL, PDE5A, PDE6D, PDE7A, PDE8A, PDF, PDGFRA, PDGFRB, PDHA1, PDHB, PDIA3, PDIA4, PDIK1L, PDK1, PDP1, PDP2,
PDPK1, PDS5A, PDS5B, PDXP, PDXP-DT, PDZD11, PDZD7, PEAK1, PECR, PEF1, PEG10, PELO-AS1, PELP1, PELP1-DT, PEMT, PEPD, PER1, PER2, PES1, PET100, PET117, PEX1, PEX11A, PEX11B, PEX11G,
PEX12, PEX13, PEX16, PEX19, PEX3, PEX39, PEX6, PFAS, PFDN4, PFDN6, PFKFB3, PFKFB3-AS1, PFKFB4, PFKM, PFN1, PFN2, PGAM1, PGAP1, PGAP2, PGAP3, PGAP4, PGBD2, PGBD4, PGD, PGGT1B,
PGK1, PGP, PGRMC2, PHACTR4, PHAF1, PHAX, PHB2, PHF1, PHF12, PHF13, PHF19, PHF20, PHF23, PHF5A, PHF6, PHGDH, PHIP, PHKG2, PHLDB1, PHLPP1, PHOSPHO2, PHPT1, PHRF1, PHTF1, PHTF2,
PHYH, PI4K2A, PI4KB, PIAS1, PIBF1, PICALM, PICK1, PIDD1, PIERCE1, PIERCE2, PIF1, PIGA, PIGB, PIGBOS1, PIGC, PIGG, PIGK, PIGN, PIGO, PIGP, PIGQ, PIGT, PIGU, PIGW, PIH1D1,
PIK3C3, PIK3CA, PIK3CB, PIK3CD, PIK3CD-AS2, PIK3R3, PIK3R4, PIM1, PIMREG, PIN1, PIN1-DT, PIN4, PINX1, PIP4P1, PIPOX, PIR, PISD, PITHD1, PITPNB, PITPNC1, PITPNM1, PIWIL4, PIWIL4-AS1, PJA2, PJVK

Factor: RBL2 (RB transcriptional corepressor like 2)
